GO term: endoplasmic reticulum exit site
Species: Caenorhabditis elegans
Database: Gene Ontology annotations
Description: An endoplasmic reticulum part at which COPII-coated vesicles are produced.
Identifier: GO:0070971
Synonyms: ER exit site; transitional ER
Parent terms: is a cellular anatomical structure; part of endoplasmic reticulum
Aspect: cellular component
Evidence codes: IBA biological aspect of ancestor; IDA direct assay

Genes annotated directly (5):
- gbf-1 (Golgi-specific brefeldin A-resistance guanine nucleotide exchange factor 1 homolog): located in, IDA PMID:23840591
- sec-23 (Protein transport protein SEC23): is active in, IBA | located in, IDA (part of hypodermal cell) PMID:14551256
- tfg-1 (Protein tfg-1): is active in, IBA | located in, IDA (part of germ cell; part of intestinal cell; part of hypodermal cell; part of muscle cell) PMID:21478858
- sft-4 (Surfeit locus protein 4 homolog): is active in, IDA PMID:29643117
- sec-16A.1 (Protein transport protein sec-16A.1): is active in, IBA | located in, IDA PMID:21478858; IDA PMID:23840591

Genes annotated directly: is active in, IBA (6):
sec-24.1 sec-31 Y71A12B.10 sar-1 sec-16A.2 sec-24.2
